Organism: Homo sapiens
Source: ChEA3 tissue library, brain
Content: genes co-expressed with the factor in samples of this tissue

Co-expressed genes (300):
TRIM77, ZNF227, AC002543.2, MKLN1, PRR14L, SPATA31D1, RP11-986E7.2, RP11-757G14.3, RPLP0P7, ZNF491, MARK2P11, DMRTB1, RP4-789D17.4, AC002056.3, IGHV3-21, NDUFA5P4, RP11-178C3.8, RP11-184C23.4, TUT4, RP11-395L14.17, GOLGA6B, RP5-964H19.2, PPP1R3A, PABPC1P1, AKAP3,
RPL23AP66, RP3-323B6.1, RP11-252O18.3, AQP10, RP11-333E13.2, CT45A6, KLRC3, OR51A8P, LINC02210, WDR6, RP11-141P6.1, RP1-272E8.2, HLA-DPB2, ATP5PFP1, NUP214, YWHAEP7, MMAA, MTND5P9, APOM, VN1R8P, MRPS18AP1, SAXO1, AC026954.6, RP11-214J9.1, ACTG1P19,
CTC-280C13.1, OR7A5, TNKS2, BNIP3P29, KERA, RP11-466P24.5, USP9YP21, RP11-569A2.2, MED15P5, RP11-666A1.7, RP11-521C10.1, USP26, LINC01556, OSTCP6, RP5-862P8.2, CEP95, JMJD6, ULK4P3, OR52N4, FOXD4L5, AC087350.1, KRT16P3, SSTR4, ATP6V1G1P7, BLTP3A,
C20orf173, RP11-20I23.3, PSMG4, NTMT2, RAB14, RP11-46A10.6, RPL5P16, PCDHA2, ASTL, POLE3, BNIP3P20, RP11-346E8.1, MUC12, SPEF2, DDX39B, RGL2, MTCO3P35, RP3-323K23.3, AP000351.3, ARL14, SLCO4C1, FZD3, LYRM9, DNAJB7, OR52H1,
RP11-61L23.2, CCDC83, CTB-152G17.5, RP11-54F2.1, PAQR5, PLEKHA3, ATP6V1G2-DDX39B, RAB28P5, VRK3, CHRM4, ODAD1, OR10AB1P, ZNF300, CCT5P1, ADH7, VN1R46P, RP11-104C4.4, CH17-270A2.2, FOSB, RPS3AP6, ATP5PBP5, AC002075.4, RP11-308D16.1, CTD-2575K13.6, LCMT1,
POTEH, AL353662.1, GPA33, OR7E100P, BTN3A2, RP11-111M22.2, MAGEA2B, PZP2P, WASF2, S1PR1, WBP11P1, FAM124A, XAGE1A, PCDHB6, FOXA1, DBF4B, HTR6, AC003682.17, PRDM7, MED11, CH17-124M20.1, ULK4P1, ADAM33, SPDYE21, LINC01347,
MS4A2, SGPL1, SLC51B, COLGALT2, CROCCP4, CRYZL1, ITGAX, MYO7A, DAW1, SH2D1A, TRRAP, PPIAP6, MTCO1P47, PMS2P2, APPL2, CLEC2B, ATM, SOCS2, RP11-498M14.2, ERHP1, RP11-1223D19.1, CTD-2063L20.1, KLC4, PPIL3, JSRP1,
RP11-368M16.3, DDX47, AMELX, AC009477.7, RP11-536C10.9, TBPL2, CLEC11A, HAX1, RPL23AP83, AL121578.7, RP11-1259L22.2, HECTD3, BUD23, RP11-80H5.5, SPG7, EMX2, AL590763.16, CTD-3222D19.2, SLC25A25, RAB6D, OR8B5P, RECQL5, CYCSP10, OR1F1, RP11-255H23.5,
NR1H2, CHRFAM7A, TNFSF13B, GABPB2, STX4, YTHDF2P1, PCSK4, CAAP1, GJB5, DBP, ADARB2, MYL11, SEPHS1P1, SPDYE1, ZSCAN23, SYN3, KCTD5, RP11-1084J3.1, SLC20A1P1, PLBD1, RP11-262H14.5, POLR2A, PPBP, LRP6, CH17-258A22.4,
RP3-388N15.2, RP1-8B22.2, DNMT3A, H3C6, ALS2CL, SPDYE2, TP53INP2, RP11-157L3.6, BRAT1, OR52H2P, C10orf62, KLLN, FIGN, TYRO3P, RP11-316K19.3, MAGED4, WNT8B, GADD45B, AC002429.5, NDOR1, AC011295.1, RNF150, SSC5D, ALOX12B, PAFAH2,
RP11-161H23.8, AC064850.4, AC062016.1, PFN1P6, UBA1, NCKAP5L, MAK, RP11-232D9.4, MUSTN1, BID, OSBPL10, RP11-421K23.1, LENG8, HDAC10, FAM163A, CLCN3P1, GLRA1, RP11-421N8.1, RHOF, WDR91, PLXNB1, KAZN, FRMPD3, PNPLA1, H2BC7,
LEMD3, SRCAP, HIGD2B, LCK, SLC67A1, GAGE12E, TPI1P2, C12orf57, BARHL1, PRAMEF1, CCDC62, IFNAR2, GBP3, ST8SIA6, CTB-52I2.4, ADGRF3, RP11-260N14.1, BNIP3P22, SMG5, MZF1, GRK7, ADGRE3, SSX13P, MAT2A, XAGE1B

Transcription factor: FOXD4L4 (forkhead box D4 like 4)
